# negative regulation of activation-induced cell death of T cells

Organism: Mus musculus
Source: Gene Ontology annotations
Aspect: biological process
Evidence codes: IBA biological aspect of ancestor; IC inferred by curator; IDA direct assay; IMP mutant phenotype

Any process that stops, prevents, or reduces the frequency, rate or extent of activation-induced cell death of T cells.

Genes annotated directly (5):
- Fadd (Fas associated via death domain): involved in, IMP PMID:21876153
- Gpam (glycerol-3-phosphate acyltransferase, mitochondrial): acts upstream of or within, IMP (negatively regulates activation-induced cell death of T cells) PMID:18971390
- Tnfrsf4 (tumor necrosis factor receptor superfamily, member 4): involved in, IMP PMID:11567634
- Tnfsf4 (tumor necrosis factor (ligand) superfamily, member 4): involved in, IC PMID:11567634
- Tsc22d3 (TSC22 domain family, member 3): acts upstream of or within, IDA PMID:9430225 | involved in, IBA

Identifier: GO:0070236
Synonyms: down regulation of activation-induced cell death of T cells; down-regulation of activation-induced cell death of T cells; downregulation of activation-induced cell death of T cells; negative regulation of activation-induced cell death of T lymphocytes; negative regulation of activation-induced cell death of T-cells; negative regulation of activation-induced cell death of T-lymphocytes
Parent terms: is a negative regulation of immune system process; is a negative regulation of T cell apoptotic process; is a regulation of activation-induced cell death of T cells
Regulates: negatively regulates activation-induced cell death of T cells
